aminoglycan biosynthetic process
Homo sapiens, Harmonizome dataset GO Biological Process Annotations 2015

The chemical reactions and pathways resulting in the formation of aminoglycans, any polymer containing amino groups that consists of more than about 10 monosaccharide residues joined to each other by glycosidic linkages. (Gene Ontology, GO_0006023)

Link: http://amigo.geneontology.org/amigo/term/GO:0006023
Set type: biological process

Genes (101):
- ABCC5 (ATP binding cassette subfamily C member 5)
- AGRN (agrin)
- ANGPT1 (angiopoietin 1)
- B3GALT6 (beta-1,3-galactosyltransferase 6)
- B3GAT3 (beta-1,3-glucuronyltransferase 3)
- B3GNT1
- B3GNT2 (UDP-GlcNAc:betaGal beta-1,3-N-acetylglucosaminyltransferase 2)
- B3GNT3 (UDP-GlcNAc:betaGal beta-1,3-N-acetylglucosaminyltransferase 3)
- B3GNT4 (UDP-GlcNAc:betaGal beta-1,3-N-acetylglucosaminyltransferase 4)
- B3GNT7 (UDP-GlcNAc:betaGal beta-1,3-N-acetylglucosaminyltransferase 7)
- B3GNT8 (UDP-GlcNAc:betaGal beta-1,3-N-acetylglucosaminyltransferase 8)
- B4GALT1 (beta-1,4-galactosyltransferase 1)
- B4GALT2 (beta-1,4-galactosyltransferase 2)
- B4GALT3 (beta-1,4-galactosyltransferase 3)
- B4GALT4 (beta-1,4-galactosyltransferase 4)
- B4GALT5 (beta-1,4-galactosyltransferase 5)
- B4GALT6 (beta-1,4-galactosyltransferase 6)
- B4GALT7 (beta-1,4-galactosyltransferase 7)
- BCAN (brevican)
- BGN (biglycan)
- CHPF (chondroitin polymerizing factor)
- CHPF2 (chondroitin polymerizing factor 2)
- CHST1 (carbohydrate sulfotransferase 1)
- CHST11 (carbohydrate sulfotransferase 11)
- CHST12 (carbohydrate sulfotransferase 12)
- CHST13 (carbohydrate sulfotransferase 13)
- CHST14 (carbohydrate sulfotransferase 14)
- CHST15 (carbohydrate sulfotransferase 15)
- CHST2 (carbohydrate sulfotransferase 2)
- CHST3 (carbohydrate sulfotransferase 3)
- CHST5 (carbohydrate sulfotransferase 5)
- CHST6 (carbohydrate sulfotransferase 6)
- CHST7 (carbohydrate sulfotransferase 7)
- CHST9 (carbohydrate sulfotransferase 9)
- CHSY1 (chondroitin sulfate synthase 1)
- CHSY3 (chondroitin sulfate synthase 3)
- CSGALNACT1 (chondroitin sulfate N-acetylgalactosaminyltransferase 1)
- CSGALNACT2 (chondroitin sulfate N-acetylgalactosaminyltransferase 2)
- CSPG4 (chondroitin sulfate proteoglycan 4)
- CSPG5 (chondroitin sulfate proteoglycan 5)
- CYTL1 (cytokine like 1)
- DCN (decorin)
- DSE (dermatan sulfate epimerase)
- DSEL (dermatan sulfate epimerase like)
- EXT1 (exostosin glycosyltransferase 1)
- EXT2 (exostosin glycosyltransferase 2)
- EXTL1 (exostosin like glycosyltransferase 1)
- EXTL2 (exostosin like glycosyltransferase 2)
- EXTL3 (exostosin like glycosyltransferase 3)
- FMOD (fibromodulin)
- GALNT5 (polypeptide N-acetylgalactosaminyltransferase 5)
- GLCE (glucuronic acid epimerase)
- GPC1 (glypican 1)
- GPC2 (glypican 2)
- GPC3 (glypican 3)
- GPC4 (glypican 4)
- GPC5 (glypican 5)
- GPC6 (glypican 6)
- HAS1 (hyaluronan synthase 1)
- HAS2 (hyaluronan synthase 2)
- HAS3 (hyaluronan synthase 3)
- HS2ST1 (heparan sulfate 2-O-sulfotransferase 1)
- HS3ST1 (heparan sulfate-glucosamine 3-sulfotransferase 1)
- HS3ST2 (heparan sulfate-glucosamine 3-sulfotransferase 2)
- HS3ST3A1 (heparan sulfate-glucosamine 3-sulfotransferase 3A1)
- HS3ST3B1 (heparan sulfate-glucosamine 3-sulfotransferase 3B1)
- HS3ST5 (heparan sulfate-glucosamine 3-sulfotransferase 5)
- HS6ST1 (heparan sulfate 6-O-sulfotransferase 1)
- HS6ST2 (heparan sulfate 6-O-sulfotransferase 2)
- HSPG2 (heparan sulfate proteoglycan 2)
- HYAL1 (hyaluronidase 1)
- IGF1 (insulin like growth factor 1)
- IL1B (interleukin 1 beta)
- KERA (keratocan)
- LUM (lumican)
- NCAN (neurocan)
- NDST1 (N-deacetylase and N-sulfotransferase 1)
- NDST2 (N-deacetylase and N-sulfotransferase 2)
- NDST3 (N-deacetylase and N-sulfotransferase 3)
- NDST4 (N-deacetylase and N-sulfotransferase 4)
- OGN (osteoglycin)
- OMD (osteomodulin)
- PDGFRB (platelet derived growth factor receptor beta)
- PRELP (proline and arginine rich end leucine rich repeat protein)
- PXYLP1 (2-phosphoxylose phosphatase 1)
- SDC1 (syndecan 1)
- SDC2 (syndecan 2)
- SDC3 (syndecan 3)
- SDC4 (syndecan 4)
- SLC35D1 (solute carrier family 35 member D1)
- SLC35D2 (solute carrier family 35 member D2)
- ST3GAL1 (ST3 beta-galactoside alpha-2,3-sialyltransferase 1)
- ST3GAL2 (ST3 beta-galactoside alpha-2,3-sialyltransferase 2)
- ST3GAL3 (ST3 beta-galactoside alpha-2,3-sialyltransferase 3)
- ST3GAL4 (ST3 beta-galactoside alpha-2,3-sialyltransferase 4)
- ST3GAL6 (ST3 beta-galactoside alpha-2,3-sialyltransferase 6)
- UGDH (UDP-glucose 6-dehydrogenase)
- UST (uronyl 2-sulfotransferase)
- VCAN (versican)
- XYLT1 (xylosyltransferase 1)
- XYLT2 (xylosyltransferase 2)
